Organism: Homo sapiens
Source: Harmonizome dataset CCLE Cell Line Gene Expression Profiles
Set type: cell line
Association: gene-cell line associations by differential expression of gene across cell lines
Measurement: gene expression by microarray

High expression (490):
CAPZA3, PIK3C2G, CALHM4, LINC00290, ZIC4, IQCH, RSPO2, MYF5, FBXW4, LINC00314, MRPS30, CFAP418, ZIC1, FRG2C, VENTXP1, CCDC160, RRP15, CFAP69, CCDC39, MYF6, RGS2, CWF19L2, DDHD2, AAGAB, TMPRSS15,
DKK4, TFAP2D, FGF10, DRD5, RTTN, LOC100507461, WIF1, ANKRD46, FRA10AC1, SLC20A2, RHPN1-AS1, PHF6, OR3A1, FGF11, CENPBD1P, ABHD1, KCNC2, MYLK4, HDAC9, NOX3, CHODL, SYPL2, ADAMTS20, OTX1, ZSWIM2,
LOC286178, RMDN1, NSD3, ZFR, SERPINI1, SAGE1, CSNK1G3, ZFPM2, RNF212, SNX31, EPHA7, CEP112, IL17RD, TIMCC, LAMA2, SPATA2L, POLB, NAA40, LINC01816, KAT2A, DACT1, RBM20, LOC728613, HCN1, ANAPC10,
CSRNP3, PARP16, DST, GLRX2, POU1F1, USP38, VDAC3, AP5M1, MYOT, ADCK1, INTS8, REV1, USP51, EP400, OLFM3, RND2, CDH10, EPOP, ZNF385D, SPATA6, LOC100507033, LOC100505985, MSH4, FGF20, MTG1,
STK32C, MPPED2, TRMT112, NPM3, LHX4, EXOC5, DNAJC19, CRISPLD1, ETNPPL, OSBPL8, MEOX2, SMC3, POC1B, ARMCX4, DNAH14, RBPMS2, ULK3, OR3A2, EPHA3, FGF8, RERGL, PLCZ1, GCG, IFT70A, PSTK,
VWF, ZC2HC1C, CA11, FAT4, PRRX1, ATP2B1, FGFBP3, SIDT2, SLC38A7, DBNDD1, SIGIRR, PCBP2, STRADA, NOP14-AS1, HCG4B, AMDHD1, JPH3, ZNF839, DUSP6, ANGEL1, FBXO43, DKK2, SALL4, TYSND1, COIL,
GPC3, LOC728024, TECPR2, ATP5MJ, SPAG6, CYP1B1-AS1, LOC401068, C1orf53, LGI1, ADAMTS19, LINC01549, GORAB, DCAF5, CDNF, GLI4, VARS2, TMT1B, CIRBP-AS1, ZFHX4, RGS1, FREM2, XRCC3, MTA1, SIRT4, FHOD1,
CLEC1A, CTXN3, DNM3OS, GAD1, PDCD7, MIR1915HG, CALCRL, ZPLD1, SEC14L5, CCNT1, PACS2, CEP290, PRPF19, TBC1D32, NTS, ATAD5, HOXD1, PIGP, RANBP3L, STEAP2, FAM171B, TLE1, TKFC, KERA, SLC30A8,
ZNF503-AS2, MMRN1, KLHL41, RERG, DYNC1I1, PCLO, TYW3, SLITRK3, LOC728084, ADGRA1, SEMA3D, FADS1, AGBL2, TMEM150A, PHF21A, TSPYL5, LRP4, RNF32-DT, DDX19A, MARK3, LYPLAL1, RSPH9, UROS, BRF2, WDR97,
LIN28B, LSM1, LOC100507634, MCM3AP, ACTR3B, SIRT3, CRB1, GABRG1, SMR3B, HMGCLL1, MEIG1, BBS4, RO60, MPP2, EXOC3-AS1, PEG10, KAT6B, ERG28, HAND2, LAMC3, HS1BP3, PACRG, TTC8, FAAP20, DOCK1,
DCDC1, ACTRT3, ESCO1, SPRY3, FOXP2, CDH9, DLX5, ZWINT, TMEM216, TMEM185B, DNM1P46, PTPN9, ANAPC7, SOD1, KPNA5, LIX1, LOC440704, SCN2A, ARHGAP39, STPG1, GABRA2, RPRML, COX6C, SNTG1, C6orf120,
SP5, LOC441204, ARMC12, ARHGAP24, VASH1, ZNF696, OSR2, LOC100652972, KITLG, SDR39U1, DEAF1, SLC46A1, BMPR1A, NDUFS6, TET1, NEURL2, SMYD5, ARHGEF25, CYP26A1, GNAI1, NR5A2, LRRN3, NFAT5, ELOVL4, ZYG11A,
CSMD3, CCDC102A, PRRC2A, RCOR2, ZCCHC14, ATXN7L3B, MPV17, DVL3, ZBED6, BRF1, PSMD11, C2orf76, OPRM1, PSEN2, LRRTM4, PCGF2, SNX3, PTRHD1, EFR3B, LHX8, GNAL, LOC285627, DACH2, SLC25A21, EXOC2,
C1orf87, LRRC37B, AP4S1, YBEY, GTF2A1, MAP3K12, LOC100132356, MT3, LOC100505592, OR8D2, MIF4GD, PDGFD, KIFAP3, PLPP5, ITSN1, RIDA, DLX6, HEATR1, PAQR9, HOXD11, MPI, OTX2, NDUFB8, DHX38, CEP120,
BMS1, TMEM260, CUBN, FNDC3A, FAM110B, ATOH7, PLPBP, MYO3B, ZNF876P, CDH15, FGFR2, GABRB1, POLR2G, SPRED1, GLB1L3, COL21A1, CLBA1, ARHGAP28, TFAM, AP1S2, PCDH9, PTPRD, CPNE3, PRKG1, BATF2,
KPNB1, ZNF32, TTC31, CIAO1, AKT1, SCML2, LIPF, CHST13, EIF4G1, MACROH2A2, RGN, GLI1, ADRA2C, HAND2-AS1, ASB4, CYP2C8, PHF8, DRC4, AGPAT1, STEAP1, LOC100505942, PRMT3, BRD9, SLC38A11, COX20,
LINC00327, SLC12A1, SETD6, ACACA, GPX7, SLC35F2, EOMES, PIGC, HOXA2, TRIP13, LOC727924, BAG4, LRPPRC, PPM1G, TARS3, CIB2, FGD1, BPHL, AXIN2, ATP6V1E2, ARHGEF9, CFAP298, WLS, MLNR, HOXD12,
ZBTB42, LRCH2, IGDCC3, FKBP10, SEM1, FAM9C, ANK2, LOC100132735, LHX9, CES4A, CHD8, SLC25A13, FAM184A, TWIST1, MESP2, DLGAP1, SALL2, ACACB, SMARCD3, PAGE4, PSKH1, RGS22, PSMA4, GPRASP3, ANKEF1,
FBXO8, SUOX, BRAT1, BANF1, CADM2, AGTR1, HOXD8, DROSHA, LNP1, CCDC8, PER3P1, NIPBL, BRINP3, PAXIP1, MCM9, CCDC87, MORN2, KLRC4, FBXO4, SLC25A22, ROBO2, METTL23, PCDH18, ZNF26, ARPIN,
PIP4K2B, HMGN3, THNSL2, BKGD, MSH2, ABHD15, CCDC138, OAZ2, GFOD3P, EBAG9, CZIB, ERICH3, ELMOD1, CDO1, CAND2

Low expression (273):
H2BW2, FBXL3, RORB, GFRA2, FLJ20712, LOC389332, LOC401442, SLC24A4, ESRG, PGLYRP3, IGF2-AS, MTMR6, CA3, PLEKHS1, LMX1B, LOC100505718, MIOX, FLG2, MBNL2, PGAP3, ANKRD10, AGFG2, GALR1, TEX35, IGFLR1,
LMO4, BTN2A1, LOC100129935, PPP4R1L, TRAV13-2, GIMAP8, TMEM245, VNN3P, TAGLN2, PIK3R6, PGLYRP2, RAP1GDS1, UCN2, NACAD, CREG2, WFDC10A, LTF, F11, PDLIM5, RFXAP, SMARCA2, SH2D4B, LOC100507201, RAB14, MED7,
ABCA12, CLEC4A, IFNG, SWT1, MAOB, LINC03122, INSL4, INPP5K, TLX2, PNPLA1, HECA, CCRL2, CATSPERD, SMOC2, PTTG2, WFIKKN1, DNAJB9, JUN, OBP2A, ATF3, LOC100506558, LINC00208, RAP2B, TRDV3, FCRL5,
MBL1P, S100A11, LOC401324, RCSD1, CSH1, LOC100129034, MIAT, ZMAT2, SUN2, EGOT, TAL2, CEP41, PAX1, HLA-F, CHCHD5, ERC2, PAN2, IGLV9-49, LINC00479, ZNF836, IFNA8, LOC100130938, EIF2AK3, SYNDIG1L, FBXL21P,
CLXN, TULP2, SETD7, FBXO38, GP5, TTTY14, MYCN, TP53AIP1, TMEM102, NFIL3, LOC100506271, SEC24A, CD47, PSPN, KCTD1, CDX2, ETS2, LOC100506047, SYT6, PSMB8, SLU7, ZFP57, GLS, LINC00029, CLCA1,
FEM1C, C5orf46, NAT2, NLRP14, ZBTB45, BTN3A1, MYO15A, LINC00158, STX11, STX1B, PWWP2A, PCYT1B, CCDC177, PDX1, GUCY2F, CLRN3, RNF111, DLEU2, MS4A5, MAP3K13, NEBL, DDIT4, SLC11A1, LGALS13, GADD45A,
GSDMD, ENC1, CCKAR, UBE2B, LOC643201, CD8B, MUC7, MOGAT3, MOGAT2, RNF4, YPEL3, CAB39, MGC16025, HINT1, RGR, ERP44, CITED2, SHISA6, TRIM31, DNAH17, YIPF5, GGT5, HSD3B2, TRIM56, SPATS2L,
TPP1, C10orf90, GRIA3, SP100, MXD3, TBC1D26, ABRA, CSNK1A1, TOM1L2, EIF6, LST1, YIF1B, LRRC31, DEPP1, DHDH, IL2RA, LOC338963, PCGF5, PPP3CA, PVALB, DPYSL2, CHIC2, ARRDC3, TOR1B, IVNS1ABP,
MMP25, COL28A1, OSER1, TSPOAP1, SLC13A3, EMX1, ADAM3A, GKN1, ZNF619, CASP8, CPNE5, LILRA1, DELEC1, SEPTIN4, GPR101, LSMEM1, MAN2A1, MAGEC3, TNFAIP8, MED21, TTLL11, NTRK2, CXCL5, ZNF766, LYZ,
PWRN2, GLMP, BMP8A, TTC1, HLA-J, SVOPL, CCPG1, TCN1, GSX2, SUGT1P1, TAS2R39, GIN1, MEGF10, CCL23, SPTSSB, CYB5R4, SPOPL, ZNF80, SP140L, PRRC1, BTN2A2, KIF2B, ZFP36, SCN5A, IL27,
SEC16A, IL40, C7, DNAJC25, TMEM105, CHCT1, ZC3H7A, LMOD1, PTPRC, PTGFR, UTP14C, HELZ2, LOC100422737, SNED1, BMPR1B, ARHGAP26, AMER1, ABCB11, ENPP1, FCHSD1, FBXL5, BCL6, LOC100507562

Gene set: NCIH1581
disease: large cell adenocarcinoma; non-small cell lung cancer (Cell Line Ontology, CLO_0008003)
